ZNF426 (zinc finger protein 426)
Homo sapiens, ChEA3 tissue library, heart

Content: genes co-expressed with the factor in samples of this tissue

Co-expressed genes (300):
ZNF451, RAPGEF6, CEP350, UBR5, ATAD2B, ANGEL2, DENND4C, CHD6, BIRC6, ZNF250, PIK3C3, ZNF780A, ZNF557, WDFY3, SCAF8, PDS5B, ERCC6L2, MLH3, ZFP14, SMAD2, SETX, MKLN1, MYO9A, SLC60A2, AGO3,
ZNF562, ZNF268, SENP5, GDAP2, ZNF510, ARFGEF1, CENPC, ICE2, MAP3K4, ZFP82, MRPL42, BDP1, TUT4, ZNF445, RANBP2, CDKAL1, MAP3K2, ZNF644, SPICE1, MAGI3, CEP192, RLF, TNKS, SETD2, TBC1D32,
ZNF776, CEP43, ARID2, DDX6, JMJD1C, ANKRD17, USP45, MPHOSPH9, UBN2, ZNF782, SPG11, HACE1, ZNF141, ZNF431, LATS1, LTN1, ATF7IP, LRP6, STAG1, TBC1D31, ZNF551, ATM, TTC21B, FAM135A, ZBED6,
ZNF236, HECTD1, BTBD7, ZNF460, NIPBL, INTS2, TPP2, MBD5, NBAS, GPALPP1, MCM9, RTTN, ICE1, ZNF606, ZKSCAN3, CNTRL, STK3, ZNF518B, BLTP1, NCBP1, NOL9, ZNF623, REV3L, HELB, AHCTF1,
ZNF254, TASOR, BMPR1A, CDK13, ZNF737, TRAPPC8, ZFX, RBM26, OTULIN, UBXN7, EMSY, BLTP3B, ZNF708, ZNF483, ZNF81, APC, PIK3R4, UTP20, NUFIP2, MTPAP, CEP290, ZNF788P, GON4L, PAN3, TNRC6B,
SMAD5, VCPIP1, ZNF543, ZMYM4, TBC1D5, LEMD3, RUFY2, ZNF234, ZNF480, ZNF407, TCEANC2, TMEM33, GEMIN5, SLX4IP, U2SURP, ELF2, POFUT3, KLF12, PTPRG, LIN54, CNTLN, ZNF430, ZNF101, RSBN1, DICER1,
ESCO1, ASH1L, SRFBP1, QSER1, GPATCH2, TPR, ZNF805, SCAF11, TMED8, BRAF, USP8, CAMSAP2, ZNF507, GPATCH2L, FNIP1, MED17, ZNF595, NPHP3, ZNF429, ZFYVE16, ZRANB3, CCDC88A, ZNF714, TAF2, CYB5R5,
POMK, AASDH, ZNF594, MED23, ZDBF2, TRPM7, IKZF2, CCNT2, PCM1, ZBTB8B, CHD8, MSH3, ZNF587, XRCC2, MIER3, USP34, DCLRE1C, PLCB1, ATF2, WDR35, ZNF721, ZNF91, ZSCAN12, LIFR, CHD2,
PRR14L, PAXIP1, KIAA0825, THUMPD1, TP53BP1, NUP155, PUS7L, KMT5B, ZNF329, GIGYF2, CHD9, ANKAR, CRNKL1, ZNF527, ZNF678, SMG1P3, MYCBP2, NR2C2, RAPGEF2, DYNC2H1, NRIP1, RUFY3, ZBTB10, REST, MAN1A2,
MDM4, NUP58, DYRK1A, ZNF26, PDZD8, NSD3, RNF168, DOP1A, PTBP2, VPS54, RP11-437B10.1, ZNF107, DDHD1, RBBP5, PWWP2A, ZNF418, SRBD1, KRABD5, NUP98, ZNF568, S100PBP, SPATA6, NAA16, ZSCAN30, RELCH,
ZNF548, N4BP2, ZNF660, ZBTB8A, PCDHA4, LMBR1, GK5, UBE4A, MTRFR, APAF1, HOOK3, PHC3, ZNF333, ZNF138, KANSL1, INVS, ZMYM1, DMTF1, SOS1, VIRMA, B3GALNT2, TRAPPC2, OXNAD1, CDKL5, MED13,
INO80D, SELENOI, MACF1, HERC1, ZBTB34, ZFYVE9, ZNF33A, ZFYVE26, WAPL, RNGTT, LIN7C, MSL2, ZNF772, METTL25, DNAJC16, ZNF37BP, ZNF17, ZNF850, EFHC1, TCF12, SACS, PTAR1, UTRN, FOCAD, CNKSR3
